GO term: negative regulation of actin filament depolymerization
Species: Xenopus tropicalis
Database: Gene Ontology annotations
Description: Any process that stops, prevents, or reduces the frequency, rate or extent of actin depolymerization.
Identifier: GO:0030835
Synonyms: actin filament stabilization; down regulation of actin filament depolymerization; down-regulation of actin filament depolymerization; downregulation of actin filament depolymerization; negative regulation of actin depolymerization
Parent terms: is a regulation of actin filament depolymerization; is a negative regulation of cytoskeleton organization; is a negative regulation of protein depolymerization; is a negative regulation of supramolecular fiber organization
Regulates: negatively regulates actin filament depolymerization
Child terms with annotated genes: actin filament capping (28)
Aspect: biological process
Evidence codes: IBA biological aspect of ancestor

Genes annotated directly (1):
- plekhh2 (pleckstrin homology, MyTH4 and FERM domain containing H2): involved in, IBA

Further genes annotated to more specific terms (28):
- add1 (adducin 1)
- add2 (adducin 2)
- add3 (adducin 3)
- avil (advillin)
- capg (capping protein (actin filament), gelsolin-like)
- capza1 (capping actin protein of muscle Z-line subunit alpha 1)
- capza2 (capping actin protein of muscle Z-line subunit alpha 2)
- capzb (capping actin protein of muscle Z-line subunit beta)
- flii (FLII actin remodeling protein)
- gsn (gelsolin)
- lmod1 (leiomodin 1)
- lmod2 (leiomodin 2)
- lmod3 (leiomodin 3)
- LOC100496020 (adseverin)
- scin (scinderin)
- sptb (spectrin beta, erythrocytic)
- sptbn1 (spectrin, beta, non-erythrocytic 1)
- sptbn2 (spectrin, beta, non-erythrocytic 2)
- sptbn4 (spectrin, beta, non-erythrocytic 4)
- svil (supervillin)
- tmod1 (tropomodulin 1)
- tmod2 (tropomodulin 2)
- tmod3 (tropomodulin 3)
- tmod4 (tropomodulin 4)
- twf1 (twinfilin actin binding protein 1)
- twf2 (twinfilin actin binding protein 2)
- vil1 (villin 1)
- vill (villin like)
